Transcription factor: ZNF200 (zinc finger protein 200)
Species: Homo sapiens
Database: ChEA3 tissue library, muscle
Content: genes co-expressed with the factor in samples of this tissue

Co-expressed genes (300):
HELB, CCDC30, TEX9, ALG11, WHAMMP3, ZNF562, OLA1P3, GALR1, FAM221A, C4BPB, LCLAT1, SPATA6L, MTRFR, TPH2, SLFN12L, CDKL5, SLC27A5, C12orf76, KLRD1, CLN5, CCDC125, CYB5R4, AL023806.1, NOPCHAP1, CEP43,
ADGRF1, ZNF519, RP11-307A17.2, KIR3DX1, B4GALNT2, SLC14A2, NIBAN3, RPAP2, INTU, SSTR2, CFAP69, ZNF480, KYNU, ACSM2A, ARHGAP15, STK33, ZNF670-ZNF695, FAM228B, CCDC122, SULT1C5P, AC008072.1, NPFFR1, ZNF493, CCDC148, SHC4,
UNC80, ZDHHC15, GSTO2, ZKSCAN3, XRCC2, GLB1L3, KIAA2012, KIAA1328, RP11-10O17.1, TCAF2, FAM47E, EPPIN, SPEF2, RP11-169L17.3, PDE6A, HSD17B2, SFT2D2, IGFL4, ODF2L, FRK, RP11-74M13.4, ZNF347, PGBD2, RDH16, TSPAN10,
C2orf81, ITK, ERVW-1, MMS22L, EFCAB3, UGT1A1, FSIP2, PDE12, ATP9B, DPY19L2P2, WDPCP, ZNF382, RP11-455G16.1, RP11-124L9.2, PCDHA4, ZC3H11D, LRRC57, EYS, LINC02898, ZNF471, ZNF780A, UTS2B, DELEC1, OR7D2, ABHD12B,
FAM241A, HTRA4, NME7, CA5A, HLA-L, PRDM7, PATE4, FAM227A, ZSCAN30, SRD5A1, IYD, DDHD1, CRYBB2P1, FCRL5, RP11-749H20.3, ZNF788P, EFHC1, WTIP, HLA-DQA1, RP11-308D16.2, IQCF3, RP11-646I6.3, ADH4, ZBTB8B, PLEKHD1,
ANKLE1, KPNA5, CYP3A5, RP11-536C10.3, ASB3, CYB5R5, ZNF101, TMEM212, MIPOL1, ATXN3, CTCFL, ORC4, RP5-1000K24.2, FBXO15, SIGLEC8, INO80C, POU5F2, ACBD7, RILPL2, RAD51D, KIF6, SULT1B1, ZNF37A, CCDC169, MCF2L2,
NXNL2, TBC1D32, ASTN2, CTD-2311M21.2, KCNV1, RASEF, CA5B, GYG2P1, ADAM32, REDIC1, ZNF26, CTD-2554C21.2, WHAMMP2, ANXA13, GOLGA2P11, ZNF470, RP11-153M7.3, POTEC, SFXN2, RP11-47I22.4, ANKRD36BP2, TRAPPC3L, HTN1, CCDC144A, C12orf60,
RP11-153I24.5, ZNF506, HTN3, NPAP1, SLC6A20, BLOC1S6, EFCAB6, DISP2, DNAH7, MTO1, ZNF793, GOLGA2P5, SLC22A25, PPP5D1P, OPHN1, PARP15, AP002962.1, C8orf34, ZNF37BP, TMEM45A, HINFP, SLC35E3, PUS7L, MOBP, CSMD3,
NWD1, ZNF675, CLLU1, THUMPD1, SACK1F, ADAMTSL3, HYKK, APOL4, C4orf36, DNTTIP2, CFAP54, FGF13, PDZD9, POU2AF1, FOXL2NB, MGAT4C, TESPA1, CYP46A1, TBC1D8B, AKR1B15, FTO, SUCLG2P4, SCART1, IKZF3, ZNF713,
RP11-111M22.2, TIGD1, ZNF426, GNRHR2, B3GAT1, CCDC171, NAPG, SIGLEC10, MAB21L3, DCDC1, TPTE2P2, FBXO24, SCG3, SCIN, ZNF490, EIF4E, LDHAL6CP, LRRC74B, AC073065.3, GLIPR1L2, USP33, TOGARAM2, FRRS1L, MORC4, DYNAP,
CFAP92, NANOGP1, RP11-226E21.4, SCN1A, CECR7, NOS2P3, ALPK1, CMSS1, CHP2, ACSBG1, TCTN1, REL, RP11-286N22.8, SPTLC3, TMC2, ZNF445, CFAP221, CYSLTR1, OR11A1, CD226, LRRK1, SLC9A4, CPN2, KCNMB3, XKR9,
TMEM236, LTO1, TSLIG3C, SLC19A4P, ZNF571, PACRGL, ZNF225, MAGI2, ANKRD20A3P, RP11-484L7.2, SLC26A8, RP1-76C18.1, ZNF429, PRDM5, PLA2G4D, XKR4, ZNF765, SHPRH, TPK1, HHLA1, SCD5, GVQW1, GFOD2, SPC25, RGSL1
